Gene set: MP_INCREASED_CD4_POSITIVE_NK_T_CELL_NUMBER
Species: Mus musculus
Database: MSigDB 2026.2.Mm, Mammalian Phenotype Ontology
Description: increase in the number of CD4-positive NK T cells
Exact source: MP:0013520

Members (10):
Cxcr2, Hcfc2, Hhat, Mettl6, Pax5, Pdgfra, Psmb11, Spred1, Tppp3, Ubd
